Organism: Rattus norvegicus
Source: Rat Genome Database disease ontology annotations
Evidence codes: ISO sequence orthology

Genes annotated directly (1):
- Tp63 (tumor protein p63): ISO from OMIM; ISO from ClinVar PMID:10535733; ISO PMID:11462173; 2 more

Disease: split hand-foot malformation 4
A split-hand/foot malformation that has material basis in heterozygous mutation in the TP63 gene on chromosome 3q28.
Identifier: DOID:0090023
Synonyms: SHFM4
Parent terms: is a autosomal dominant disease; is a split hand-foot malformation
